Organism: Homo sapiens
Source: miEAA, miRTarBase mature

microRNAs (29):
hsa-miR-1224-5p hsa-miR-562 hsa-miR-6867-5p hsa-miR-522-3p hsa-miR-3605-5p hsa-miR-224-3p hsa-miR-6881-3p hsa-miR-203a-3p hsa-miR-5009-3p hsa-miR-5193 hsa-miR-4321 hsa-miR-877-3p hsa-miR-1185-5p hsa-miR-3915 hsa-miR-6829-3p hsa-miR-3649 hsa-miR-574-5p hsa-miR-6858-5p hsa-miR-140-3p hsa-miR-3650 hsa-miR-510-3p hsa-miR-4689 hsa-miR-3679-5p hsa-miR-3662 hsa-miR-1179
hsa-miR-526b-5p hsa-miR-6791-3p hsa-miR-660-3p hsa-miR-4781-5p

microRNA set: SLC23A1
